# cellular response to amino acid starvation (GO:0034198)

Organism: Caenorhabditis elegans
Source: WormEnrichr library Coexpression Predicted GO Biological Process 2018
Set type: genes predicted for the term from their co-expression with genes already linked to it

Genes (200):
aak-1, aap-1, aars-2, abi-1, acl-11, aka-1, ani-2, apc-1, apr-1, ari-1.4, athp-2, atl-1, atx-3, C01F1.6, C04B4.2, C17G10.1, C47E12.2, catp-6, cdc-25.1, cdc-48.1, cec-10, cgh-1, chl-1, chn-1, cit-1.1,
cku-70, clk-2, cogc-3, coh-4, cpb-3, cpg-1, cpna-3, crml-1, cua-1, cyb-2.2, cyp-31A2, cyp-31A3, czw-1, daf-18, dcap-2, dna-2, drp-1, drsh-1, edc-3, ego-1, ehbp-1, eif-2A, elac-2, eri-1, erl-1,
exos-3, F25B4.7, F25G6.9, F26F2.7, F30F8.10, F44B9.8, F52B5.2, F52C6.3, fem-3, gex-3, gla-3, gld-3, glp-1, gon-14, gpd-1, gtf-2H3, him-1, him-17, hira-1, hop-1, hpo-9, hpr-17, hrde-1, htp-3, hus-1,
hxk-1, ifet-1, ikke-1, ima-1, ima-2, ints-1, ints-2, inx-14, isw-1, K12D12.5, klp-19, lex-1, marc-3, meg-1, meg-2, meg-3, meg-4, mei-2, mel-28, mes-1, met-2, mett-10, mex-1, mex-5, mex-6,
mlst-8, mog-7, mre-11, mrp-4, mrp-7, msh-6, mttu-1, mut-14, mut-7, natc-1, nfx-1, nish-1, nmy-2, nos-1, npp-10, npp-14, npp-15, npp-21, npp-22, npp-6, npp-9, ocrl-1, oma-2, orc-1, pak-2,
par-4, pash-1, pgap-1, pold-1, pole-1, polq-1, popl-1, prg-1, psme-4, ptp-2, ptr-2, puf-3, puf-5, puf-6, puf-8, pup-2, R05D3.12, ran-3, rbg-3, rcor-1, rde-1, rde-3, rict-1, rme-2, rod-1,
rrf-3, rtcb-1, rtel-1, samp-1, sart-3, sep-1, sin-3, sinh-1, slfl-5, smc-4, snpc-1.2, spn-4, sqv-1, sqv-5, srgp-1, sun-1, swah-1, syx-18, T05H10.1, T16G12.6, taf-11.3, tbc-2, tbcd-1, tbck-1, tdc-1,
tpp-2, trpp-10, uba-1, ubr-5, ufd-3, usip-1, usp-46, usp28, vacl-14, vha-7, vps-16, vps-26, vps-35, vps-51, vps-54, wee-1.3, wrn-1, xpa-1, xpf-1, Y62E10A.6, zif-1, zipt-7.1, ZK973.1, zyg-11, zyg-9
